Set: NCIH1793
Species: Homo sapiens
Database: Harmonizome dataset CCLE Cell Line Gene CNV Profiles
Description: disease: adenocarcinoma; non-small cell lung cancer (Cell Line Ontology, CLO_0008020)
Set type: cell line
Association: gene-cell line associations by copy number variation of gene across cell lines
Measurement: copy number variation by microarray

High copy number (765):
ABCG8, EID3, ARPC5L, JPH3, ABHD17A, WDR38, SCAMP4, ADAT3, RPL35, NUDT7, CLEC3A, VAT1L, ARSK, CSNK1G2-AS1, CSNK1G2, KLF16, MIR1909, REXO1, LOC100288123, TXNRD1, CDCA7, MAP3K20-AS1, MAP3K20, GMCL1, ANXA4,
CACNA2D3, LINC00298, LARP1, SKIC3, NFAT5, PDF, CYB5B, TMED6, NIP7, COG8, VPS4A, TERF2, MIR1538, UTP15, ANKRA2, ARHGEF28, FAXDC2, TSSK6, NDUFA13, CILP2, YJEFN3, ATP13A1, LPAR2, GMIP, PBX4,
ZNF682, ZNF90, LINC00663, ZNF506, HAPLN4, TM6SF2, ZNF101, MAU2, GCFC2, NCAN, RFXANK, NR2C2AP, ZNF253, ZNF93, SUGP1, ZNF486, GATAD2A, GCG, FAP, IFIH1, DPP4, GCA, PCM1, VWC2L, ZNF14,
KCNH7, FGL1, MIR1258, MIR4437, B4GALT7, LOC100506124, TTC21B, TTC21B-AS1, SCN1A, CWC22, MTUS1, GRB14, FIGN, C9orf57, TMED9, FAM193B, DDX41, DOK3, PDLIM7, GDA, CSRNP3, MRPL19, GALNT3, HOMEZ, NEUROD1,
PPP1R1C, ITGA4, ITPRID2, DNAJC10, FRZB, NUP35, DUSP19, NCKAP1, SNORA70F, ABHD17B, ZFAND5, C9orf85, SCN3A, TBR1, PSMD14, SLC38A11, MIR4785, CHRNA1, WIPF1, PDE1A, SFI1, CHN1, TMC1, TANK, B3GALT1,
ALDH1A1, SCN9A, UBE2E3, FKBP7, PJVK, PRKRA, TTN, TTN-AS1, CCDC141, CERKL, ATP5MC3, MIR933, ATF2, EVX2, HOXD13, CGGBP1, SCN2A, PLA2R1, LNPK, MIR1246, LINC01116, GPR155, RBM45, OSBPL6, PLEKHA3,
IFT70A, IFT70B, HAGLR, HOXD4, HOXD1, HOXD3, MIR10B, MTX2, HOXD9, HOXD12, HOXD11, HOXD10, HOXD-AS2, HOXD8, XIRP2, SCN7A, LINC01305, CIRSR, SP9, SCRN3, SP3, ITGB6, RBMS1, BBS5, KLHL41,
FASTKD1, COBLL1, KLC1, OLA1, CERS6, COA8, MIR4774, CFAP210, PHOSPHO2, PPIG, CERS6-AS1, DHRS9, FLJ20518, ANXA1, DIPK2A, PDE11A, STK39, LOC100130691, HNRNPA3, NFE2L2, MIR3128, AGPS, SPC25, NOSTRIN, G6PC2,
ABCB11, IER5L, SH3GLB2, MIGA2, CRAT, DOLPP1, PTPA, C9orf50, ASB6, NTMT1, RASEF, LRP2, RPSAP9, RFK, KLHL23, PHOSPHO2-KLHL23, DOLK, LINC00963, NUP188, C9orf78, TOR1A, TOR1B, FNBP1, TGFBR1, SEC61B,
ALG2, LINC02913, TLE4, C9orf153, MIR548AU, COL15A1, PTGES, TUT7, ISCA1, ANP32B, NMRK1, OSTF1, RNF20, PPP3R2, NUTM2G, GPR107, METTL5, SSB, PRRX2, FOXB2, AKR1C8, UBQLN1, LOC100506100, ZDHHC12, ZER1,
PHYHD1, LRRC8A, SPOUT1, ENDOG, TBC1D13, PKN3, SET, IDNK, NCS1, TLE1, LOC100272217, C9orf40, CARNMT1, ASS1, PSAT1, TMEM38B, BRINP1, ZNF462, LINC01124, SP5, TDRD7, TMOD1, VPS13A-AS1, GALNT12, LOC286359,
GCNT1, DYNC2I2, SPTAN1, PGAP4, GLE1, VPS13A, RORB, PCA3, AKR1C3, TRMO, HEMGN, AKR1C4, TRIM14, NANS, NCBP1, XPA, FOXE1, ODF2, GRIN3A, SLC27A4, PRUNE2, UBR3, ANKS6, KYAT1, ZNF510,
C9orf152, AGTPBP1, SLC71A3P, TMEFF1, CAVIN4, EXOSC2, PALM2AKAP2, TAL2, PRDM12, FKTN, SPATA31D5P, SPATA31D1, SPATA31D4, SPATA31D3, GNA14, ALDOB, BAAT, MRPL50, ZNF189, AK1, MIR4672, ST6GALNAC6, SMC2, GORASP2, GAD1,
CTSV, TSTD2, GAS2L1P2, MSANTD3, CCDC180, LOC440173, GAS1, LOC494127, LOC100506834, LINC02872, TRPM6, LOC441454, TLR4, C5, RAB14, MIR219A2, URM1, CERCAM, MIR219B, RAD23B, AKR1C1, KLF4, GOLM1, CTSL3P, CTSL,
RPL12, SNORA65, RMI1, MIR7-1, QNG1, HNRNPK, STX17, PIP5KL1, DAPK1, ERP44, ST6GALNAC4, TXNDC8, SNORA70C, GKAP1, MSANTD3-TMEFF1, DCAF17, METTL8, MIR32, ABITRAM, HABP4, TBC1D2, FUBP3, CTNNAL1, TRUB2, COQ4,
OR13C8, TEX10, RALGDS, OBP2B, GBGT1, MIR147A, GTF3C5, FRMD3, ABO, CORO2A, GFI1B, OR13C4, TSC1, PLPPR1, OR13C3, OR13F1, STX17-AS1, TLK1, GTF3C4, MYO3B, SNORD36A, SNORD36C, SURF2, SNORD36B, SURF1,
MED22, STKLD1, ADAMTS13, REXO4, SNORD24, RPL7A, SURF4, SUGT1P4-STRA6LP-CCDC180, LOC100499484, PTPN3, TRIM32, LOC100132781, ZNF782, AKR1C2, OR13D1, CNTRL, FBXW2, LOC100288842, PSMD5, LOC286367, NIPSNAP3A, OR13C9, NIPSNAP3B, STOM, GSN,
CUTALP, SLC28A3, WHRN, ATP6V1G1, PHF19, LINC01501, ZNF79, DIRAS2, PCSK5, NAA35, LOC392364, CTSLP8, SPATA31E1, LOC389765, LOC441455, PRXL2C, LRSAM1, ACTL7B, ACTL7A, SPIN1, ELP1, DPM2, CYBRD1, RABEPK, PPP6C,
CDC14B, SCAI, ZNF367, FSD1L, FAM163B, ERVV-1, MYMK, SLC2A6, CACFD1, ADAMTSL2, MIR4290, LOC286370, S1PR3, FRRS1L, TMEM245, GOLGA1, NXNL2, MIR4289, LOC286238, TXN, TRAF1, SPACA9, CYLC2, RAB3C, ZBTB34,
MEGF9, NIBAN2, CDK5RAP2, CEP78, SLC31A2, FKBP15, AMBP, KIF12, LOC158434, TTF1, DDX31, BARHL1, SURF6, ZNF618, ERVV-2, MIPOL1, TMEM268, MED27, SLC2A8, OR1L4, GARNL3, OR1B1, OR1Q1, OR1L3, SLC35D2,
PTGS1, EPB41L4B, HSD17B3, MRRF, GGTA1P, SPATA31C2, CFAP77, SECISBP2, MIR3153, CKS2, MVB12B, CDK20, SHC3, NRON, LPAR1, AKNA, OR1L1, NFIL3, CDK9, MIR3960, MIR2861, ENG, FPGS, CFAP157, PTRH1,
MIR3910-1, MIR3910-2, SH2D3C, TTC16, TOR2A, WWOX, IARS1, MIR455, LMX1B, GABBR2, ASTN2-AS1, MLLT10P1, OR1N1, OR1J2, OR1L8, OR1J4, OR1J1, OR1N2, MUSK, LOC100129316, UNQ6494, ZFP37, LINC00475, LOC100128076, EEIG1,
PBX3, LINC00474, TNFSF8, SPTLC1, DBH, AUH, ZBTB43, PTGES2, PTGES2-DT, HSPA5, SWI5, GOLGA2, LINC00092, HDHD3, POLE3, ALAD, SLC25A12, DYNC1I2, DNM1, MIR3154, MIR199B, SLC25A25-AS1, BSPRY, PRPF4, RNF183,
RGS3, C9orf43, AK8, SNORA84, MIR3651, WDR31, NTRK2, BBLN, ORM2, LCN2, CIZ1, TNC, MIR4669, UCK1, LOC158435, CDC26, SLC31A1, NOL8, LOC100505478, OR5C1, OR1K1, SETX, OR1L6, CRB2, MIR601,
PLS3, NTNG2, NAIF1, LOC100507346, LHX6, DAB2IP, RBM18, METAP1D, GADD45G, MIR3911, OMD, LHX2, OR2K2, SLC25A25, SEMA4D, RAPGEF1, SVEP1, LAMTOR5, SLC16A4, FIBCD1, COL27A1, TNFSF15, MIR181A2, MIR181B2, CABIN1,
MIR181A2HG, SARDH, PROK1, INVS, QRFP, DELEC1, ERCC6L2-AS1, RAPGEF4-AS1, NR4A3, AIF1L, SLC46A2, PDCL, SNORD90, RC3H2, MIR600, ZBTB6, ZBTB26, MIR600HG, STRBP, GPR21, RABGAP1, LRRC37A5P, MIR4478, HAT1, ANGPTL2,
MIR4670, ABCA1, ZNF483, TTLL11, MAPKAP1, DLX1, DLX2, STXBP1, PLPP7, OLFML2A, NR5A1, ADGRD2, CYMP, KCNA2, KCNA10, LOC401557, LOC100129034, PSMB7, MIR3689D2, FCN2, MIR3689E, MIR3689C, MIR3689B, MIR3689A, MIR3689F,
MIR3689D1, FCN1, ITGA6, KIF27, PAPPA, OLFM1, LOC100128361, ANKRD19P, BICD2, IPPK, GAPVD1, FRG1BP, ERCC6L2, PDK1, FAM225B, FAM225A, POMT1, SNORD62A, SNORD62B, FAM78A, ROR2, LAMC3, RNU6ATAC, BRD3OS, BRD3,
MORN5, SPAG16, HSDL2, PTGR1, PRRC2B, ECPAS, ZNF484, WNK2, NEK6, FGD3, NINJ1, SUSD3, CARD19, ASPN, FBP1, FBP2, INIP, MIR2278, OGN, NR6A1, FAM120AOS, GNG10, SNX30, DNAJC25, DNAJC25-GNG10,
NDUFA8, WDR5, MIR4291, FAM120A2P, ZNF385B, RALGPS1, RXRA, KIAA1958, PAEP, COL5A1, PPP1R26, PPP1R26-AS1, OBP2A, LCN1, PIERCE1, MRPS2, OR13C5, FAM120A, ABL1, MIR27B, MIR23B, MIR3074, MIR24-1, NUP214, DENND1A,
ECM2, TMEM250, RAPGEF4, NACC2, TLDC2, SAMHD1, KCNT1, SUSD1, LCN9, SOHLH1, GLT6D1, LINC01502, NUTM2F, ZNF169, BARX1

Low copy number (1066):
RPA4, SZT2, INPP5B, BMP5, GFRA3, CACNG2, MYL12A, SLC4A10, MYOM1, MYL12B, ESPNP, GSG1, VAC14, KSR2, SEC24D, ZBED1, DHRSX, ASMT, AKAP17A, ASMTL, P2RY8, IL3RA, CSF2RA, MIR3690, CRLF2,
ASMTL-AS1, SLC25A6, PTCHD4, WIF1, GLIDR, MOXD1, CTF1, FBXL19-AS1, BCL7C, MIR762, HSD3B7, STX1B, MIR4519, ORAI3, FBXL19, SETD1A, STX4, CACNA2D1, CLUHP3, PLCL1, HSPB8, ZNF646, ZNF668, RFX3, AHSP,
YBX3P1, ZNF843, COX6A2, PYDC1, CUBN, MAGED1, SSX7, GSPT2, SPANXN5, XAGE5, SSX8P, XAGE3, LINC02249, PRSS53, VKORC1, ASCL1, PAH, LINC00485, TPTE, LOC100505978, TCP11L2, ITGAD, ITGAX, ZNF629, TBL1X,
ARMC5, TGFB1I1, SLC5A2, PYCARD, TRIM72, ZNF764, DCTPP1, ZNF771, NFKBIE, MIR4647, SLC35B2, TMEM151B, HSP90AB1, SLC29A1, SPATS1, MIR4642, LINC00934, HCFC2, FUS, FBXO21, NOS1, BCKDK, C12orf42, NFYB, CKAP4,
NT5DC3, BAGE4, BAGE2, BAGE3, IFNGR2, SEPHS2, MIR4518, ZNF747, ITGAM, LOC730183, SNORA30, FBRS, SRCAP, LOC100862671, PRSS8, PRSS36, KAT8, RUSF1, ZNF267, DIAPH2, TBC1D10B, SEPTIN1, MYL11, FMN1, ZNF48,
LOC613037, ZNF785, ZNF688, ZNF689, GDPD3, MAPK3, MIR502, MIR188, MIR501, MIR532, MIR362, CCNB3, MIR500A, MIR500B, MIR660, NUDT11, BMP15, DRC5, OR4X1, OR4X2, OR4S1, OR4B1, CDC5L, GLT8D2, TDG,
HSP90B1, UQCC6, MIR3652, SLC9A7P1, MIR4303, MRPL14, CD2BP2, TMEM63B, CHRFAM7A, IGF1, MIR135A2, MIR1251, NUAK1, MIR663B, LOC100287944, RFX4, CAPN11, LRMDA, PMCH, ZNF768, ITGAL, CORO1A, PHKG2, RNF40, CFAP119,
PARPBP, KRABD5, ENPP4, ENPP5, PLA2G7, ANKRD66, SLC25A27, TDRD6, TLCD3B, FIMP1, ALDOA, YPEL3, TBX6, PPP4C, DGKK, AKAP4, NUDT10, USP27X-DT, USP27X, AARS2, TMPO-AS1, LOC643770, SNORA53, LINC03040, APAF1,
SMG1P5, C16orf54, KIF22, MAZ, PRRT2, ZG16, CDIPTOSP, CDIPT, PAGR1, MVP, SEZ6L2, ASPHD1, KCTD13, TMEM219, NUP160, CD19, NFATC2IP, MIR4517, RABEP2, SPNS1, LAT, SH2B1, LOC100289092, ATP2A1, ADGRF5,
VEGFA, GTPBP2, MAD2L1BP, RSPH9, MRPS18A, PRR14, ATXN2L, TUFM, MIR4721, MEP1A, ANKRD30BL, PAGE1, PAGE4, IKBIP, GUCA1B, MRPS10, TMPO, SLC25A3, PDILT, QPRT, MIR3180-4, SPN, LINC00273, LYRM1, ADGRF4,
RRN3P2, CCDC74B, MED15P9, ADGRF1, TJAP1, LRRC73, DLK2, POLR1C, YIPF3, XPO5, POLH, CLEC19A, CYP39A1, OPN5, ADGRF2P, HIRIP3, TMC7, ITPRIPL2, COQ7, DNPH1, TTBK1, ZNF318, SLC22A7, CRIP3, CCP110,
GDE1, VPS35L, TMC5, UMOD, ERCC4, ANKS4B, ZP2, LDAF1, ABCA15P, CRYM, RRN3, GUCA1A, FBXO9, MIR193B, MIR365A, BFAR, SRRM4, PGC, FRS3, TOMM6, PRICKLE4, ARL6IP1, C16orf82, MIR586, DCUN1D3,
LOC81691, ACSM3, THUMPD1, ERI2, PTPN18, IMP4, VMA22, MOSMO, UQCRC2, VWA3A, GSTA3, SLC7A5P1, RRN3P1, MIR4641, RUNX2, MIR484, SYT17, TBCC, ATP6V0CP3, BICRAL, PEX39, RPL7L1, TNFRSF21, SMG1, PGK2,
CRISP3, CRISP2, PTK7, SRF, GLYATL3, RHAG, C6orf141, GP2, HAPSTR1, ATF7IP2, ATXN7L3B, LOC554206, TTC41P, CUL9, STAB2, TFEB, GSTA4, MPV17L, COG7, CILK1, KLHDC3, GNMT, CNPY3, PTCRA, MEA1,
RRP36, PPP2R5D, PEX6, CUL7, MRPL2, KLC4, GCM1, LINC01512, DNAH3, APOBEC2, OARD1, TSPO2, TREML1, TREM2, MRTFB, TREML3P, TREML5P, TREML4, TREM1, NCR2, BCAR4, AMMECR1L, SFT2D3, SAP130, POLR2D,
LIMS2, GPR17, MYO7B, IWS1, PROC, MIR4783, IL21R-AS1, LOC389033, BYSL, MED20, TAF8, IL27, CLN3, APOBR, NUPR1, SBK1, RSL1D1, FLJ21408, KNOP1, RPS15A, ACSM1, POTEE, GPR148, CCDC74A, LOC440910,
RAB6D, LINC01120, LINC03124, PDZD9, LOC401010, PLA2G10, GSTA5, FAR2P2, RYR3, TREML2, FOXP4, MARF1, PACRG, HYDIN, SMPD4, UBR2, PRPH2, TDRG1, MIR4718, CRISP1, MMUT, IL17F, IL17A, MIR206, MIR133B,
DEXI, CENPQ, NUBP1, TVP23A, TUBA3D, EMP2, MCM3, EFHC1, PAQR8, GSTA7P, LCMT1-AS2, ZKSCAN2, LOC730101, DEFB112, DEFB113, DEFB110, DEFB133, DEFB114, MIR5685, RPS16P5, OBI1-AS1, SGF29, SULT1A2, TNFRSF17, ELOVL5,
HS3ST2, LOC100507377, EARS2, GGA2, NFYA, UNC5CL, HCRTR2, GFRAL, ZC3H7A, MAP3K2, ACSM5, CYP27C1, WDR33, HS6ST1, UGGT1, ERCC3, SCNN1G, RAB6C, TFAP2D, USP49, GSPT1, KLHL31, CHP2, GPRC5B, FAM168B,
PLEKHB2, AMER3, RBBP6, XPO6, POLR3B, IGSF6, CAPS2, GLIPR1L1, ABCC10, LINC00951, DOC2A, INO80E, TMEM186, KDM8, TRERF1, MIR4784, MZT2A, LITAF, AQP8, LCMT1, MIR3679, CEP20, UBFD1, C6orf132, TNP2,
PRM1, PRM3, PRM2, SOCS1, PARN, MOCS1, RAB6C-AS1, DUSP22, ARL6IP6, TNRC6A, SLC5A11, TFAP2B, ACSM2A, ARHGEF4, CDR2, NSMCE1, MAP3K19, ACMSD, CCNT2, CCNT2-AS1, LRRC1, METTL22, TMEM114, CDRT15P3, EEF2K,
FAM138A, KRR1, GLIPR1, ADGRB3, KCNC2, GLIPR1L2, CIITA, TEKT5, CACNG3, TRAM2, GUSBP4, LOC390705, SCNN1B, NDUFAB1, BAG2, RAB23, SACK1B, RMI2, KCNK16, IL21R, GTF3C1, STAM2, RIF1, MIR4773-2, MIR4773-1,
NMI, TNFAIP6, ARL5A, RBM43, ERN2, POLR3E, RAB3GAP1, CCND3, RRN3P3, TAOK2, METTL9, ARHGAP17, ACSM2B, KCNK17, COL21A1, GYPC, RCAN2, USP31, CLCN5, TMEM14A, NPIPB5, PALB2, SMG1P1, BEND6, LOC100507600,
CLEC16A, ADCY10P1, TXNDC11, CLPSL2, DEF6, ZNF76, FANCE, RPL10A, NTAN1, PLK1, DCTN5, CPPED1, USP7, PMM2, DDTL, CXCR4, DARS1, DDX11L10, KIFC1, ZBTB9, ABCC6P2, SNN, LCT, MCM6, LHFPL5,
SRPK1, MIR128-1, YY1P2, MIR5690, ARMC12, COL8A2, ADPRS, KIF6, DAXX, PFDN6, RGL2, ZBTB22, TAPBP, MIR1275, SMIM29, HMGA1, TEAD3, SCUBE3, RPS10, NUDT3, RPS10-NUDT3, MMADHC, IQCK, C1orf216, CLSPN,
NCDN, KIAA1586, ZNF451, SPDEF, PACSIN1, KCNK5, MLIP-IT1, SAYSD1, LINC01016, LEMD2, MLN, WDR46, B3GALT4, RPS18, SRBD1, MAP7D1, PKHD1, MDC1, TUBB, FLOT1, IER3, ATP8B3, UQCC2, MIR4717, SNORD60,
MIR3677, MIR3180-5, MIR940, BRICD5, RAB26, MLST8, RNPS1, DNASE1L2, E4F1, MIR4516, ECI1, PGP, PTPRJ, LYPD1, SULT1A1, CSF3R, MRPS15, OSCP1, PHF1, CUTA, MIR5004, BAK1, LINC00336, GGNBP1, CLPS,
LOC652276, FLJ42627, SNRPC, BMERB1, UBXN4, NXPH2, CD2AP, PLA2G6, NLN, TEKT2, TCP11, AGO1, CLPSL1, PRPF40A, CENPK, TULP1, PPWD1, PPARD, RND3, MAPK13, TRAPPC13, TRIM23, POTEF, NRM, PPP1R18,
C6orf136, DHX16, ATAT1, TFAP2E, PSMB2, EVA1B, STK40, MNMIP1, BRPF3, LOC100131047, TINAG, COL11A2, RXRB, HLA-DPA1, MIR219A1, HSD17B8, HCG25, VPS52, SLC39A7, RING1, GSTT2B, GSTA1, ILRUN, TRAPPC3, ERVK13-1,
ZNF598, NPW, SYNGR3, RNF151, SNORA64, SNHG9, SNORA10, SNORA78, RPS2, NCOR1P1, CAMKMT, ITPR3, MDGA1, PKD1, TRAF7, ABCA3, MIR1225, CASKIN1, KCTD5, MSRB1, RPL3L, NDUFB10, SYNGAP1, MIR3178, NTN3,
ATP6V0C, CCNF, AMDHD2, TEDC2, CEMP1, TBC1D24, ABCA17P, PDPK1, TAF11, BLTP3A, SLC26A8, LOC100134868, MAPK14, ZMYM4, SGTB, HLA-DMB, ZRANB3, CCDC167, RNF8, PIM1, AGO3, NHERF2, NTHL1, ABAT, SFTA2,
VARS2, MIR4640, DDR1, GTF2H4, THRAP3, MUC21, GLO1, DAAM2, DNAJA3, FKBPL, ATF6B, MIR663A, MIR663AHG, HLA-DOA, BRD2, ETV7, BNIP5, HLA-DQA2, TSC2, GFER, CST7, SRRM2-AS1, PRSS27, CMTR1, FAHD1,
MEIOB, HS3ST6, ACSS1, SNX29P2, LYPD6, SPOPL, GGTLC1, PPIL1, FMNL2, AGO4, KATNIP, HLA-DMA, CST13P, CST8, FAM182B, KIAA0319L, TBC1D22B, TMEM217, HLA-E, GNL1, CDKN1A, RAB44, HCG27, POU5F1, TCF19,
TBL3, NOXO1, HLA-C, MUC22, CROCC, C6orf15, CDSN, MUCL3, LSM10, VASN, HMOX2, DNAAF8, SMIM22, ZNF500, SEPTIN12, NMRAL1, SRSF3, ADAMTS20, ZFAND3, UBN1, IL4R, PXT1, GRM4, MIR3177, ZNF337,
NANP, NINL, MIR877, ABCF1, PPP1R10, MRPS18B, PRR3, PSORS1C2, PRSS21, PRSS33, SRRM2, PRSS22, PRSS41, ELOB, ZG16B, PRSS30P, FLYWCH2, CST2, NXT1, HAGH, LINC00254, CSTL1, VSX1, APMAP, LOC284798,
ENTPD6, ANKS1A, CST4, CST9, CST3, HNMT, STK38, FLJ33581, C6orf89, CACNB4, IGFALS, SPSB3, NUBP2, APOBEC3B, PSMB8, PSMB8-AS1, TAP2, MIR3925, C16orf89, NAGPA-AS1, NAGPA, GSTA2, PSORS1C1, PI16, CDIP1,
CORO7, C16orf96, ROGDI, NUDT16L1, ANKS3, GLIS2, PAM16, DST, HMGCLL1, AIF1, TNXA, CYP21A1P, CYP21A2, GINS1, FAM182A, NKX2-2, JPT2, TNFRSF12A, HCFC1R1, MMP25, CLDN9, CLDN6, LOC100128770, BICDL2, THOC6,
PAQR4, PKMYT1, KREMEN2, FLYWCH1, GREP1, CST1, NAPB, GZF1, CD93, LINC00656, HLA-DRA, TSBP1, CST11, GLP1R, MCCD1, MTCH1, ZSCAN10, HLA-L, ALG1, EEF2KMT, RPP21, SEC14L5, PSORS1C3, SNORD84, CORO7-PAM16,
MGRN1, UBALD1, TFAP4, LOC100507501, NFKBIL1, ATP6V1G2, NCR3, TNF, LST1, LTB, LTA, DNAH8, MIR4646, APOM, LY6G5C, LY6G5B, CSNK2B, GPANK1, C6orf47, C4B, DXO, WHR1, C4B_2, C4A, MIR1236,
PAX1, HLA-DPB1, ABHD12, NKX2-4, XRN2, MICB, GRIN2A, MIR4462, IL32, THBD, SSTR4, PYGB, BTNL2, LOC644669, CST5, PNPLA1, EME2, MRPS34, NME3, FGD2, AGPAT1, RNF5, EGFL8, PPT2-EGFL8, PPT2,
LOC100507547, PRRT1, LOC606724, SLX1A-SULT1A3, SLX1A, SLX1B, LOC388242, BOLA2, LOC613038, SULT1A4, SULT1A3, BOLA2B, SLX1B-SULT1A4, SNORD117, DDX39B, SUPT3H, HLA-B, ATP6V1G2-DDX39B, CARHSP1, TRIM40, TRIM10, TRIM15, TRIM26, CFB, SNORD48,
EHMT2, HSPA1B, SLC44A4, NEU1, SNORD52, ZBTB12, C2, SNHG32, VWA7, VARS1, SAPCD1, LY6G6C, LY6G6E, LY6G6D, CLIC1, MPIG6B, DDAH2, LY6G6F, ABHD16A, MSH5-SAPCD1, MSH5, TNXB, NELFE, SKIC2, UNKL,
TSR3, CCDC154, GNPTG, UQCC4, BAIAP3, LOC284788, LINC00261, HCG23, MIR3192, POLR3F, RBBP9, SEC23B, SMIM26, HS3ST4, TTTY22, ABCC1
